RAET1L (Homo sapiens): relations recorded in curated interaction databases

RAET1L interacts with ENDOD1 (BioGRID) [PMID 33961781]; GP5 (BioGRID) [PMID 33961781]; GPC3 (BioGRID) [PMID 33961781]; KLRK1 (IntAct) [PMID 19658097, 28559451]; MFF (IntAct/BioGRID) [PMID 32296183]; MICB (IntAct) [PMID 19658097]; NEK7 (BioGRID) [PMID 33961781]; PCDHA7 (BioGRID) [PMID 33961781]; PCNX3 (BioGRID) [PMID 33961781]; PRPH2 (BioGRID) [PMID 33961781]; SRA1 (BioGRID) [PMID 33961781]; SRC (BioGRID) [PMID 33961781]; ULBP2 (BioGRID) [PMID 33961781]; YIPF6 (IntAct/BioGRID) [PMID 32296183].